# GOMF_INTERLEUKIN_17_RECEPTOR_ACTIVITY

Organism: Mus musculus
Source: MSigDB 2026.2.Mm, GO molecular function

interleukin-17 receptor activity

Members (7):
- Il17ra (interleukin 17 receptor A)
- Il17rb (interleukin 17 receptor B)
- Il17rc (interleukin 17 receptor C)
- Il17re (interleukin 17 receptor E)
- Il17rd (interleukin 17 receptor D)
- Il27ra (interleukin 27 receptor, alpha)
- Il6st (interleukin 6 signal transducer)

Exact source: GO:0030368
